Organism: Homo sapiens
Source: DGIdb

Targets (5):
- AR (androgen receptor): DTC
- NFE2L2 (NFE2 like bZIP transcription factor 2): DTC
- NR1H4 (nuclear receptor subfamily 1 group H member 4): DTC
- PPARD (peroxisome proliferator activated receptor delta): DTC
- RXRA (retinoid X receptor alpha): DTC

Compound: DIFENOCONAZOLE
